GOBP_POSITIVE_REGULATION_OF_INTRACELLULAR_ESTROGEN_RECEPTOR_SIGNALING_PATHWAY
Mus musculus, MSigDB 2026.2.Mm, GO biological process

positive regulation of intracellular estrogen receptor signaling pathway

Exact source: GO:0033148

Members (14):
Gm42742, Foxa1, Hdac6, Hdac2, Ar, Srarp, Pak1, Wbp2, Kmt2d, Hdac1, Med1, Fshr, Skp2, Parp1
